Organism: Drosophila melanogaster
Source: Alliance of Genome Resources disease annotations
Evidence codes: IEA electronic annotation

Associated genes (8):
- esg (escargot): implicated via orthology, IEA based on Snai2 (Mmu)
- gsb (gooseberry): implicated via orthology, IEA based on PAX3 (Hsa)
- gsb-n (gooseberry-neuro): implicated via orthology, IEA based on PAX3 (Hsa)
- jing (jing): implicated via orthology, IEA based on Aebp2 (Mmu)
- Mitf (mitf): implicated via orthology, IEA based on MITF (Hsa)
- prd (paired): implicated via orthology, IEA based on PAX3 (Hsa)
- sna (snail): implicated via orthology, IEA based on Snai2 (Mmu)
- Sox100B (Sox100B): implicated via orthology, IEA based on sox10 (Dre)

Further genes annotated to more specific terms (1):
- magu (magu)

Disease: Waardenburg syndrome
A syndrome characterized by varying degrees of deafness, minor defects in structures arising from the neural crest and pigmentation anomalies of the hair, the skin and/or the iris of both eyes.
Identifier: DOID:9258
Synonyms: Klein's syndrome; Klein Syndrome; van der Hoeve Halbertsona Waardenburg syndrome; Waardenburg's syndrome; White Forelock (Poliosis) Syndrome with Multiple Congenital Malformations
Parent terms: is a autosomal dominant disease; is a syndrome; is a Multiple Abnormalities
Child terms with annotated genes: microphthalmia with limb anomalies (1); PCWH syndrome (1); Waardenburg syndrome type 1 (4); Waardenburg syndrome type 3 (3); Waardenburg Syndrome Type 2 (2); Waardenburg Syndrome Type 4 (1)
